Organism: Danio rerio
Source: Alliance of Genome Resources disease annotations
Evidence codes: IEA electronic annotation

Associated genes (1):
- idh2 (isocitrate dehydrogenase (NADP(+)) 2): implicated via orthology, IEA based on IDH2 (Hsa)

Disease: D-2-hydroxyglutaric aciduria 2
A D-2-hydroxyglutaric aciduria that has material basis in heterozygous mutation in IDH2 on 15q26.1.
Identifier: DOID:0111352
Synonyms: D2HGA2; IDH2-RELATED CONDITION
Parent terms: is a D-2-hydroxyglutaric aciduria; is a autosomal dominant disease
